Organism: Danio rerio
Source: ZFIN single-gene phenotypes, by affected structure or process
Aspect: biological process

Genes whose perturbation gives this phenotype (3):
- cacna1aa (calcium voltage-gated channel subunit alpha1 Aa): (ictal) AB + MO1-cacna1aa + MO2-cacna1aa ZDB-PUB-191227-1
- kcnq3 (potassium voltage-gated channel subfamily Q member 3): (process quality) TL + MO2-kcnq3 ZDB-PUB-110629-20; (process quality) TL + MO1-kcnq3 ZDB-PUB-110629-20
- stxbp1b (syntaxin binding protein 1b): (disrupted) stxbp1b<s3001/s3001> ZDB-PUB-220423-7

Further genes annotated to more specific terms (4):
sv2a chd2 scn1lab pigu

Phenotype: transmission of nerve impulse
The neurological system process in which a signal is transmitted through the nervous system by a combination of action potential propagation and synaptic transmission.
Identifier: GO:0019226
Synonyms: conduction of nerve impulse; signal transmission along a neuron
Parent terms: is a nervous system process; part of cell communication
Child terms with annotated genes: neuronal action potential propagation (1); neuronal action potential (3)
